chromatin silencing (GO:0006342)
Drosophila melanogaster, FlyEnrichr library GO Biological Process GeneRIF

Set type: genes linked to the term through PubMed papers that mention both

Genes (11):
- BigH1 (Histone H1 variant BigH1)
- Hira (hira)
- atms (antimeros)
- Kdm4A (Lysine demethylase 4A)
- asf1 (anti-silencing factor 1)
- bam (bag of marbles)
- rhi (rhino)
- Sce (Sex combs extra)
- His1:CG31617 (histone H1)
- p53 (p53)
- piwi (P-element induced wimpy testis)
